Organism: Drosophila melanogaster
Source: FlyEnrichr library GO Biological Process GeneRIF
Set type: genes linked to the term through PubMed papers that mention both

Genes (9):
192347, ago, Hph, Hsp70Bc, mir-190, p38b, sima, Tip60, Vhl

Gene list: cellular response to anoxia (GO:0071454)
